Gene set: positive regulation of interleukin-6 secretion
Species: Homo sapiens
Database: Harmonizome dataset GO Biological Process Annotations
Description: Any process that activates or increases the frequency, rate or extent of interleukin-6 secretion. (Gene Ontology, GO_2000778)
Link: http://amigo.geneontology.org/amigo/term/GO:2000778
Set type: biological process
Association: gene-biological process associations from curated gene annotations
Measurement: association by literature curation

Genes (8):
F2R, F2RL1, HYAL2, NLRP10, PAEP, PYCARD, TWIST1, XBP1
